Organism: Mus musculus
Source: MSigDB 2026.2.Mm, Mammalian Phenotype Ontology

Members (5):
- Tnfaip3 (tumor necrosis factor, alpha-induced protein 3)
- Pgr (progesterone receptor)
- Epha1 (Eph receptor A1)
- Abca1 (ATP-binding cassette, sub-family A member 1)
- Metrnl (meteorin, glial cell differentiation regulator-like)

Gene list: MP_UTERUS_INFLAMMATION
local accumulation of fluid, plasma proteins, and leukocytes in the uterus
Exact source: MP:0009080
